GO term: pyruvate dehydrogenase (acetyl-transferring) activity
Species: Candida tropicalis MYA-3404
Database: Gene Ontology annotations
Description: Catalysis of the reaction: N(6)-[(R)-lipoyl]-L-lysyl-[protein] + pyruvate + H+ = N(6)-[(R)-S(8)-acetyldihydrolipoyl]-L-lysyl-[protein] + CO2.
Identifier: GO:0004739
Synonyms: pyruvate dehydrogenase (lipoamide) activity
Parent terms: is a oxidoreductase activity, acting on the aldehyde or oxo group of donors, disulfide as acceptor
Aspect: molecular function
Evidence codes: IEA electronic annotation

Genes annotated directly (1):
- PDA1 (pyruvate dehydrogenase (acetyl-transferring) subunit E1 alpha): enables, IEA
